Organism: Homo sapiens
Source: CellMarker 2.0
Tissue: Colon
Condition: normal

Marker genes (3):
- NOS2 (nitric oxide synthase 2): experiment (PMID 34815793)
- CD83 (CD83 molecule): experiment (PMID 32291396)
- TLR4 (toll like receptor 4): experiment (PMID 34815793)

Cell type: M1 macrophage, Colon
Cell Ontology: CL:0000863
Papers: Prognostic value of macrophage polarization markers in epithelial neoplasms and melanoma. A systematic review and meta-analysis. Modern pathology : an official journal of the United States and Canadian Academy 2020 (PMID 32291396) | Establishment of tumor inflammasome clusters with distinct immunogenomic landscape aids immunotherapy. Theranostics 2021 (PMID 34815793)
